Organism: Homo sapiens
Source: Harmonizome dataset CCLE Cell Line Gene Mutation Profiles
Set type: cell line
Association: gene-cell line associations by mutation of gene in cell line
Measurement: gene mutation by hybrid capture sequencing

Genes (879):
AGAP2, NPAT, NACA, ULK2, RASA1, TGS1, MAPK8IP2, DSTYK, ABCC3, HDLBP, ATF2, RPS6KA2, NTRK3, SGK3, RBPJ, ETV4, PRKCQ, ARFGEF1, MYLK3, PPARD, LIMK1, ADGRB1, LRRC7, HAPLN1, GLI2,
RIPK2, SULF2, CDK20, SULF1, TRIB3, PARP9, BCL2L11, PLK1, ARHGEF10, CSNK1G2, NLRP6, SMG1, PMS1, CYP19A1, DNMT3B, PDE4DIP, PIP4K2A, PATZ1, JARID2, NEK10, SACS, STK25, IDH2, LRP1B, HBD,
CASP4, MINK1, ITGB6, FH, INSRR, AKAP12, PTK6, ETV1, MAML2, HASPIN, CYP1A2, EPHA8, LCP1, VAV1, PKN1, ATP11A, PDCD11, IKZF3, TRRAP, TFPT, FLI1, PDGFRB, FANCL, TFEB, BIRC2,
NPR2, PRKCI, UBE2O, KTN1, PRKCA, MAP2K3, ATP8B1, DYRK2, ADAMTS20, PNCK, MAP3K14, TENM1, AURKA, JAK2, CIC, OXSR1, CHD9, ACACB, ADAM29, ABL2, MYT1, ABCA3, EWSR1, STAT5A, BCR,
KSR1, CDH1, MYO3A, ABCC4, MTUS2, NOS3, NUP98, PLCG2, APC, MAPK13, CARS1, MARK2, UNC13C, CBFA2T3, VRK3, YWHAH, GOPC, HSP90AB1, MFSD2A, IL21R, CDK12, MDM2, CHRNA5, URB2, HOXC11,
AGAP2-AS1, IFNA2, BMPR1A, PASK, GPC3, HSP90AA1, RPS6KB1, NIPBL, NEK3, LMNA, ASTN1, PIP5K1A, TP53BP1, PPP3CC, DCLK2, CAMK4, ROS1, CLPTM1, GRK6, GNAS, PER1, TAB1, CTSV, PIK3R1, ZNF608,
TNFAIP3, EPHA1, MYH11, NLK, STK33, GUCY2F, NEK2, KMT2C, FADD, NPRL2, GUCY2D, GSDME, ABI1, PIP4K2C, HUNK, NF1, PLCB2, CTSS, DAPK2, SMAD3, RIOK3, CYSLTR2, FANCD2, BRIP1, TESK2,
PRKCB, ALPK1, LMTK1, CDH2, EIF2AK2, RIMS2, ITGA10, PHF3, PDK4, IRS1, EPO, HNF1A, PSEN2, RAPGEF2, CSF3R, SRPK3, NSD1, DYRK4, ATP10A, CTNNA2, CYLD, CDC42BPB, PHOX2B, AFF4, HNRNPH1,
COL1A1, BIRC6, TYRO3, HOXD10, CNTRL, NOTCH1, NEK11, TNK1, MAP3K1, CARD10, FBLN5, NEXMIF, CDC5L, MARK1, MAML1, HDAC1, IRAK1, ERBB4, GLI1, RPGRIP1, ERN2, BRCA2, TRIM37, SEPTIN6, UBR5,
LAMA1, PTPRU, ALK, LIMK2, ATR, GCK, EIF4A1, GOLGA5, TFR2, EPHB3, BCL9, WBP4, RABEP1, ARHGAP29, ADAM18, PLD1, DGKB, EPHB1, TRIB2, EPHA5, BAG6, MOS, BCL11B, HOXA11, CDKL3,
TBCK, CHL1, FGFR1, PLK4, PAPPA, EHBP1, MITF, EPHA10, PDIK1L, ELAVL1, RXRA, ROBO1, FRAT1, PHIP, MAP3K12, RARA, AKAP9, ZNF331, RASGRF1, TRPM6, INSR, RALBP1, MAPK7, KAT6A, AXL,
SIX4, GRK3, ATF1, RBM15, HSPA1A, CDKL5, PCDH15, PRKCG, FBN2, ACVR1B, PLK2, TOX, JAG1, ZMYM2, BCL3, PIK3C3, TPR, TACC3, FOXO3, AMER1, MGA, NOTCH2, MED13L, MYLK, ULK4,
EXT2, MAST2, CNTN6, SEPTIN9, BLM, TET1, MAST1, PRKCD, PRKD1, PSKH1, MN1, MAP3K9, BCL11A, CTBP2, CASP10, SPTAN1, OSR1, ZNF521, BMPR2, BMP4, ZFP69B, FSTL3, RIF1, POMK, FGFR4,
RPTOR, PML, TOP1, EIF2AK4, MSH3, NPM1, ACSL6, EPHB2, LRP2, GUCY2C, SOS1, SPEN, ASPH, MAP3K21, MARK3, CDC7, ARNT, PAX5, BLK, TG, NEK5, TAF15, MARK4, SMURF1, LRRK1,
FLNA, MYO18B, MCM3AP, GPR141, FGR, CDC25C, FURIN, KMT2A, CPAMD8, MYB, CDC42BPA, FBXO43, NOVA1, NUP133, MPPED2, TIAM1, CSPG4, THRSP, SPEG, TBK1, STK24, GRIA3, LTBR, VDR, RGL2,
CDK13, MLF1, FYN, MDM4, MSH6, CCNT1, TLX3, ATM, MAPK11, TRPS1, MMP2, UNC79, CHUK, MMP8, MLKL, MAMDC4, ECM1, MAP3K5, MAP3K10, F12, PAX3, MAP3K19, RALGDS, TGFBR1, PXDN,
FZD1, ROCK1, ZAP70, FGFR2, EPS15, CYB5R4, TAOK3, NEK8, NCAM1, YES1, PPP3CB, SH3GL1, TWF2, PSEN1, ADAMTSL3, CRP, PDGFRA, TMPRSS2, CRYBG1, NEK7, PTPRT, PRCC, NIN, GPR183, SLC29A1,
RBBP8, PBX1, PRDM16, PIM1, TNFRSF8, SERPINB4, RPS6KA1, FLT3, ARHGEF7, RIPK4, MAFB, FMN2, FLT4, PTK2B, OMG, EIF3A, LCK, STK4, RYK, CNTN5, INPP5D, MYH1, HIPK3, PTGS2, ADGRB3,
TAF1L, PAK1, CSMD3, CASP7, MAPK3, HOXC13, CHD1, RARG, PTEN, SMARCA4, MLH1, GOLPH3, ERBB3, TNNI3K, ROCK2, MAP4K4, XPA, KNL1, TSHR, GRK7, ADAM22, OBSCN, CD44, CYP1B1, AKT1,
LRP1, MNX1, MAK, TNIK, ACVR1, DICER1, TEX14, PSKH2, CSPP1, TIE1, STARD3, PARP1, PINK1, KDM5A, GRK5, PPM1E, CAMKK2, DAPK3, MAST4, GPHN, PREX2, ATP13A5, ERCC5, FLT1, ITPR2,
HIPK4, MAPK9, MYCN, MAP2K6, NAV3, TOPBP1, MKRN3, DDR1, ROBO2, ERCC6, TYK2, PRKAR1B, RAD21, PIK3C2B, CSK, RIPK3, RECQL4, CDK8, DMPK, MAP4K2, ILK, MAP2K4, MYH9, WIF1, TNRC6B,
SCYL3, TNFRSF17, LATS2, ANAPC5, FSCB, TERT, ACVR2A, EIF4A2, SIK3, FGFR3, DACH1, KIT, TBX18, DBN1, STK11, PIP5K1C, RPS6KL1, LNX2, STK10, CDKN2C, KDR, WNK1, TSSK2, RNASEL, MAP3K20,
NCAPD3, CCND2, EPHA6, TSSK1B, PRP4K, PIK3C2A, SYK, ING1, NUP214, ADAMTS18, STKLD1, ASH2L, ARHGAP26, AFF3, LDLR, PDZRN4, ULK1, MAPKBP1, ZNF217, ADAM12, STAR, RASGRF2, ITGB4, MYH10, ADAM28,
XPO4, STAT1, EIF2AK3, PDGFA, GRK2, SMC2, SMO, PTCH1, FFAR2, TRIM28, PCM1, STAG3, TOP2B, AKAP6, PEAK1, CDC25A, COQ8A, NUP153, MAP3K6, NUAK2, PPP1R3A, GAK, ACVRL1, CD40LG, OR2L13,
SLCO4A1, AKT2, EPHA4, TP63, CHIC2, TET2, CSNK1D, FIP1L1, PDK2, TNFRSF1A, CHD8, IKZF1, TPPP, TMEM123, EIF4E, CDK10, TNFSF11, NFKB2, TP53, NGF, ERG, CREBBP, NUMA1, EPHB6, ZNF384,
NPR1, RAB15, SORL1, STK31, SKIL, TNN, CSF1R, KLK3, LRP6, NOS2, PI4KB, FBXW7, ITGA5, NR1H2, FANCF, PTPN11, TOP2A, RGS22, MAF, CASP9, XPC, CDH11, GHR, MECOM, RAD50,
SCRIB, ERN1, KSR2, HERC2, CLK4, PRKCH, RUNX1T1, TGFBR2, GRAMD1B, HDAC2, PTPRD, ALPK2, TOX3, HNF1B, MELK, CLTC, IRF4, TNKS2, ARID1A, CIITA, TRIO, ADAMTS2, FASLG, MLLT10, RBL1,
TLN1, HOXA13, BIRC3, ITGB1, PRKACA, NR1H3, MAML3, VEGFC, MAST3, IRAK4, RICTOR, JAG2, DYRK1B, GATA2, DNAH8, LMO1, MAPK4, OMD, HLF, P4HB, BAX, PRAME, AR, EIF2B5, PTCH2,
COL18A1, ITK, FANCC, GPR87, PSIP1, NDE1, CDH3, DST, PXN, CD40, CERT1, DOCK3, GNAQ, NEDD9, ZNF276, CYP17A1, PALB2, MSI2, MAP2K1, CLTCL1, EDNRA, CTBP1, LRRK2, DDX6, TRPM7,
RALB, CSNK2A1, BRD3, MRTFA, ARHGDIB, NLRP3, CYFIP1, LIFR, EPHA7, IGF1R, NCOA4, CSNK1G3, TAOK2, NCOA2, DRD2, LMNB1, CAMK2G, NOTCH4, GLG1, MTCL1, NOTCH3, MAP4K5, CXCR4, SKP2, HIF1A,
FANCI, SHH, MCF2, DAB1, MLLT1, HIP1, CYP2B6, MAP2K7, INHBA, ERC1, CHEK1, AFDN, RPS6KC1, BTG1, SLC22A3, BCKDK, PDK1, BCL6, LETM2, STK35, HECW1, TFG, NFATC1, SNRK, INPP4B,
LATS1, TEC, MSH5, ORMDL3, AMHR2, CPNE5, GRIN2B, VPS13B, MLLT6, NEDD8, ADGRG4, NSD2, SRPK1, MAP3K13, MRE11, NYNRIN, PAK5, CCNA1, ITPR1, RPS6KA5, DAPK1, FBN1, HRAS, EXT1, ROR1,
CYCS, PIK3CG, EEF1D, PIK3CB, NTSR1, NUP210, DBF4, CUBN, PLCG1, TTBK1, STK38L, SET, CDK17, DCLK1, MTOR, PKHD1, AURKC, TLE1, TTN, AAK1, MAPK1, EP300, CD79B, ITGAV, ZNF423,
PRKD2, LIF, UBE3B, ETV6, PRKACB, KIAA1549, EIF4G1, PRKG2, HORMAD1, EPHB4, STK17A, CASP2, IKBKE, CACNB2, CNBP, MYO3B, RGL4, REL, KALRN, NLRP1, PIK3R2, CCNB1IP1, HSPB1, MAP3K7, AIFM1,
COL14A1, FLCN, STK32A, IL2RA, JAK1, RELA, KCNH2, TRAF2, FGF20, BRD4, CASK, CLP1, PTK2, TPM3, DDX10, CTNNB1, FN1, TTK, TRIM24, SETDB1, CIT, PRKDC, KAT6B, DLC1, ACACA,
FANCA, ABL1, COQ8B, MAPK10

Gene set: SNU1040
cell line derived from large_intestine (Cancer Cell Line Encyclopedia)
